THAP6 (THAP domain containing 6)
Homo sapiens, ChEA3 tissue library, upper GI

Content: genes co-expressed with the factor in samples of this tissue

Co-expressed genes (300):
CNOT10, RP11-44F14.1, RFPL3S, AC008686.1, CTD-2014B16.2, LRMDA, KCNE4, NPFFR2, RP11-560I19.2, AC108059.1, RP11-667F9.1, IGHV3-73, KCNG4, PPP1R36, SOX6, FER1L5, SLC7A9, GALNT8, LSM1, PDP2, GRM3, IMPG2, ZFX, AC093107.7, AC073657.1,
RPL26P30, OSR2, MCF2, RPL31P11, MYPN, ALG14, CCL5, MYLK3, RP4-604A21.1, BMPER, YWHAEP7, SSX2, PIGBOS1, AP4S1, RP11-402K9.1, PTGES3L, DND1, RP11-615I16.1, CYP2B7P, SLC12A1, LILRA2, SPATA6L, IQCF3, GTF2A2, ONECUT1,
BNIP3P28, RP11-234N17.1, CTB-167G5.6, MTCO1P22, C12orf60, GRIA1, C10orf53, PCDHA4, CTD-2090I13.3, TMEM236, CCDC163, SERPINB9, CNR2, PUS3, GOLT1B, IL12RB1, MTRFR, TCAF2, NUDCD2, EIF5AL1, ANKRD44, TMEM163, CPT1C, NUP62, HELB,
ADAM32, ACTMAP, NUGGC, VAV1, PCLAF, RP11-248J23.5, PNRC1, ASB3, SAP18, TNR, PPP1R2B, RNF39, RP1-217P22.2, CCDC9B, KLRD1, SNRPD3, KPNA5, FIBP, AP000568.2, FRG1CP, ZNF445, KLK2, ZNF37A, CCDC141, RBFOX1,
KIR3DX1, PACRG, AC073055.2, RPS4XP5, UPF3B, PGBD2, CATSPERG, CTAGE15, SLC30A3, CRYBB2P1, MT-ND4L, MOBP, NPTX1, GPR135, ARHGAP18, ZNF28, QPCTL, LGSN, C2orf69, NRAP, NPAP1, HPCA, ZNF556, RP11-461G12.2, MTND2P18,
PSMG4, RPL21P126, SIRT4, RP11-159J3.1, SSX1, RP11-369G6.2, CFAP69, CCDC144A, UBBP5, MARCHF9, GLRX, TFCP2, SLC30A4, MTND2P22, CLN3, TRIM45, SLC35E3, AP4M1, P2RX4, RPS23P9, CTAGE4, CYP7A1, SNX22, RPL21P119, LSM3P5,
FUOM, LORICRIN, SLC1A6, ACY3, AC090154.1, TFAP2B, TPST1, NCMAP, NDUFB4P11, HNRNPA1P40, SMN2, DET1, MTND4LP5, MRRF, ARHGAP28, CLEC7A, AC006960.5, NEDD4, TMEM212, MOSPD2, CUL2, FBXO48, ZNF19, RPL36AP26, EMX2,
MOCS2, ADRA1A, CACNA1F, PUS7L, RSBN1L, MTND5P29, RP4-535B20.2, TBC1D8B, MTCYBP19, TRA2A, MAP3K13, RPS21, AC010287.1, RP11-350E12.5, TEKT3, PLCL1, TTC7B, HNRNPA1P67, CTB-50L17.10, HLA-DQA1, MAPKAPK5, AACS, MRPS23, TIPE3, MANBAL,
ITK, CNDP1, MBIP, FBXO36, MTO1, ADORA2A, ZNF793, MCOLN3, TRIM69, SLC9A4, GABRA4, NUDT7, DACH1, ZNF470, SGK3, HERC2P5, HERC2P8, LURAP1L, FBXO15, TCHP, RSKR, SHISA9, PEX26, BICRA, LRG1,
CTD-2651B20.5, KYNU, APOBEC3G, MTCO1P2, GPALPP1, TMEM45A, RP5-1056L3.3, ZNF557, AP000797.2, AC141586.5, GSDMA, KDM4D, EIF3K, ADAMTS4, RIT2, CCER2, LIPE, ABRAXAS1, IGHVII-30-43, HCAR1, RBM43, TSLIG3B, RPL31P61, ZBTB25, HERC2P4,
RP4-778K6.1, UMPS, GPD1, C2CD3, SLC30A9, ID4, ATP5MG, DUSP19, KCNJ15, CXorf38, CLNK, GRAMD4P3, TMBIM4, PTCD1, HLA-DOA, MTRNR2L3, USP49, ELOA3BP, LPAL2, CCDC122, CYP46A1, RP1-130L23.1, HSFX2, IKZF3, TOMM7,
CNKSR3, LCLAT1, SLC35G1, RPS28, RPUSD4, TEX11, RPL32, CCDC40, CSRNP2, PYROXD1, PDE7B, IDO2, GPR20, TEDC2, OXTR, ATP6V1G1P7, RPS27P23, SPP2, RP11-580J4.1, REL, RBPJP5, AKAP17A, FAU, CACNG8, RP6-14C6.3
